Organism: Homo sapiens
Source: miEAA, GO Annotations indirect mature

microRNAs (1):
hsa-miR-18a-3p

microRNA set: positive regulation of type B pancreatic cell proliferation (GO:1904692)
